Organism: Dictyostelium discoideum
Source: Gene Ontology annotations
Aspect: molecular function
Evidence codes: IBA biological aspect of ancestor; IDA direct assay; IEA electronic annotation

Genes annotated directly (11):
- DD7-1 (galactose-binding domain-containing protein): enables, IBA; IEA
- DDB_G0274309 (discoidin-like protein): enables, IBA; IEA
- DDB_G0276051 (hypothetical protein): enables, IBA
- DDB_G0280223 (hypothetical protein): enables, IBA
- dscA-1 (discoidin I, A chain): enables, IDA PMID:6345545; IBA; IEA
- dscA-2 (discoidin I, A chain): enables, IDA PMID:6345545; IBA; IEA
- dscC-1 (discoidin I, C chain and B chain): enables, IDA PMID:6345545; IBA; IEA
- dscC-2 (discoidin I, C chain and B chain): enables, IDA PMID:6345545; IBA; IEA
- dscD-1 (discoidin I, D chain): enables, IDA PMID:6345545; IBA; IEA
- dscD-2 (discoidin I, D chain): enables, IDA PMID:6345545; IBA; IEA
- dscE (discoidin II): enables, IDA PMID:6345545; IBA; IEA

Genes annotated directly: enables, IEA (15):
DDB_G0277355, staB, ecmD, DDB_G0286649, ecmC, staA, DDB_G0270212, DDB_G0281077, DDB_G0280277, ecmG, DDB_G0292054, DDB_G0293762, ecmL, DDB_G0281079, DDB_G0282589

Further genes annotated to more specific terms (28):
celA, cotA, cotB, DDB_G0268446, DDB_G0270014, DDB_G0270288, DDB_G0270290, DDB_G0270292, DDB_G0270294, DDB_G0272062, DDB_G0272807, DDB_G0273949, DDB_G0277191, DDB_G0281233, DDB_G0282463, DDB_G0284259, DDB_G0284303, DDB_G0287821, DDB_G0290085, ecmF, ecmH, ecmI, ecmJ, ecmK, expl3,
pspB, psvA, st15

GO term: polysaccharide binding
Binding to a polysaccharide, a polymer of many (typically more than 10) monosaccharide residues linked glycosidically.
Identifier: GO:0030247
Parent terms: is a carbohydrate binding
Child terms with annotated genes: cellulose binding (24); starch binding (7)
